Organism: Saccharomyces cerevisiae S288C
Source: Gene Ontology annotations
Aspect: cellular component
Evidence codes: IBA biological aspect of ancestor; IDA direct assay; IEA electronic annotation; IPI physical interaction

Genes annotated directly (4):
- BTT1 (CCR4-NOT core subunit BTT1): part of, IDA PMID:10219998; IPI PMID:26618777; IBA; IEA
- TMA108 (Tma108p): part of, IDA PMID:27580715
- EGD1 (Egd1p): part of, IDA PMID:10219998; IPI PMID:26618777; IBA; IEA
- EGD2 (Egd2p): part of, IDA PMID:10219998; IPI PMID:26618777; IEA

GO term: nascent polypeptide-associated complex
A heterodimeric protein complex that can reversibly bind to ribosomes, and is located in direct proximity to newly synthesized polypeptide chains as they emerge from the ribosome.
Identifier: GO:0005854
Synonyms: NAC; NACA
Parent terms: is a protein-containing complex; part of cytoplasm
